Organism: Homo sapiens
Source: Gene Ontology annotations
Aspect: biological process
Evidence codes: IDA direct assay; IEA electronic annotation; IMP mutant phenotype; ISS sequence or structural similarity

Genes annotated directly (5):
- CCL5 (C-C motif chemokine ligand 5): involved in, IDA PMID:10488085
- IDO1 (indoleamine 2,3-dioxygenase 1): involved in, IMP PMID:25310899
- LGALS16 (galectin 16): involved in, IDA PMID:19497882
- PERP (p53 apoptosis effector related to PMP22): involved in, ISS; IEA
- PRELID1 (PRELI domain containing 1): involved in, IDA PMID:18945965

Further genes annotated to more specific terms (6):
ADAM8, BBC3, CD274, LGALS9, TP53, ZC3H8

GO term: positive regulation of T cell apoptotic process
Any process that activates or increases the frequency, rate or extent of T cell death by apoptotic process.
Identifier: GO:0070234
Synonyms: positive regulation of programmed cell death of T cells by apoptosis; positive regulation of T lymphocyte apoptosis; positive regulation of T-cell apoptosis; positive regulation of T-lymphocyte apoptosis; up regulation of T cell apoptosis; up-regulation of T cell apoptosis
Parent terms: is a positive regulation of lymphocyte apoptotic process; is a regulation of T cell apoptotic process
Regulates: positively regulates T cell apoptotic process
Child terms with annotated genes: positive regulation of activated T cell autonomous cell death (1); positive regulation of thymocyte apoptotic process (4); positive regulation of activated CD8-positive, alpha-beta T cell apoptotic process (1)
